Organism: Drosophila melanogaster
Source: Alliance of Genome Resources curated wild-type expression

Genes expressed here (1):
- ChAT (Choline acetyltransferase): (adult stage, immunohistochemistry) PMID:10441750

Structure: lobula layer 6
Layer of the lobula that is the most distant from the second optic chiasm. It contains the extensive arborizations of lobula tangential neuron LT7.
Identifier: FBbt:00040017
Parent terms: is a lobula layer
